# PMC6042247-NIHMS966841-supplement-Sup Table 2.xlsx-Gene Sets-PEG3 PEG3

Organism: Homo sapiens
Source: Enrichr library Rummagene transcription factors
Set type: gene sets mined from supplementary tables of open-access papers
Resource: https://rummagene.com/

Genes (45):
- SAMHD1 (SAM and HD domain containing deoxynucleoside triphosphate triphosphohydrolase 1)
- POP4 (POP4 ribonuclease P/MRP subunit)
- CASP8 (caspase 8)
- BASP1 (brain abundant membrane attached signal protein 1)
- MACROH2A2 (macroH2A.2 histone)
- KARS1 (lysyl-tRNA synthetase 1)
- MDK (midkine)
- TNNI3 (troponin I3, cardiac type)
- UGT2A3 (UDP glucuronosyltransferase family 2 member A3)
- CD274 (CD274 molecule)
- RETSAT (retinol saturase)
- MAFF (MAF bZIP transcription factor F)
- ADAM10 (ADAM metallopeptidase domain 10)
- GAA (alpha glucosidase)
- PDE4B (phosphodiesterase 4B)
- ABHD4 (abhydrolase domain containing 4, N-acyl phospholipase B)
- CEP57 (centrosomal protein 57)
- SYNC (syncoilin, intermediate filament protein)
- NCF2 (neutrophil cytosolic factor 2)
- NCAPD2 (non-SMC condensin I complex subunit D2)
- ILF3 (interleukin enhancer binding factor 3)
- ALDH1A1 (aldehyde dehydrogenase 1 family member A1)
- ACTN1 (actinin alpha 1)
- HSPB2 (heat shock protein family B (small) member 2)
- PAPSS2 (3'-phosphoadenosine 5'-phosphosulfate synthase 2)
- HMGCS1 (3-hydroxy-3-methylglutaryl-CoA synthase 1)
- OPA1 (OPA1 mitochondrial dynamin like GTPase)
- PTEN (phosphatase and tensin homolog)
- SELL (selectin L)
- PRSS23 (serine protease 23)
- DCPS (decapping enzyme, scavenger)
- ALDOA (aldolase, fructose-bisphosphate A)
- LCK (LCK proto-oncogene, Src family tyrosine kinase)
- CDO1 (cysteine dioxygenase type 1)
- PPP2R1B (protein phosphatase 2 scaffold subunit Abeta)
- IL12RB1 (interleukin 12 receptor subunit beta 1)
- TIMP1 (TIMP metallopeptidase inhibitor 1)
- MSI1 (musashi RNA binding protein 1)
- UGP2 (UDP-glucose pyrophosphorylase 2)
- LTA4H (leukotriene A4 hydrolase)
- GAPVD1 (GTPase activating protein and VPS9 domains 1)
- TRIB1 (tribbles pseudokinase 1)
- IGF2 (insulin like growth factor 2)
- IGF1 (insulin like growth factor 1)
- ENO1 (enolase 1)

Study: PMC6042247
